Organism: Homo sapiens
Source: DISEASES (Jensen lab), knowledge channel; confidence from 1 to 5

Genes annotated directly (1):
- ATM (ATM serine/threonine kinase): confidence 5, MedlinePlus

Term: ICD10:G113
